Organism: Mus musculus
Source: miEAA, miRPathDB GO Biological process mature

microRNAs (12):
- mmu-miR-135a-5p
- mmu-miR-135b-5p
- mmu-miR-23a-3p
- mmu-miR-23b-3p
- mmu-miR-34a-5p
- mmu-miR-34c-5p
- mmu-miR-449a-5p
- mmu-miR-449b
- mmu-miR-449c-5p
- mmu-miR-511-5p
- mmu-miR-532-5p
- mmu-miR-582-5p

microRNA set: positive regulation of response to cytokine stimulus
